GO term: 'de novo' NAD+ biosynthetic process from L-aspartate
Species: Arabidopsis thaliana
Database: Gene Ontology annotations
Description: The chemical reactions and pathways resulting in the formation of nicotinamide adenine dinucleotide (NAD+), beginning with the catabolism of L-aspartate into the precursor quinolinate. NAD+ is a coenzyme that interconverts with its reduced form, NADH, in many redox and catabolic reactions.
Identifier: GO:0034628
Synonyms: 'de novo' NAD biosynthetic process from L-aspartate; nicotinamide nucleotide anabolism from aspartate; nicotinamide nucleotide biosynthetic process from aspartate; nicotinamide nucleotide formation from aspartate; nicotinamide nucleotide synthesis from aspartate
Parent terms: is a aspartate metabolic process; is a NAD+ biosynthetic process; is a proteinogenic amino acid metabolic process
Aspect: biological process
Evidence codes: IBA biological aspect of ancestor

Genes annotated directly (2):
- QS (quinolinate synthase): involved in, IBA
- AO (L-aspartate oxidase): involved in, IBA
